Organism: Xenopus laevis
Source: Gene Ontology annotations (part 1 of 2)
Aspect: cellular component
Further genes annotated only to more specific terms: 2762
Evidence codes: IDA direct assay; IEA electronic annotation; ISA sequence alignment; ISS sequence or structural similarity; NAS non-traceable author statement

Genes annotated directly (24):
- gnaq.S (guanine nucleotide binding protein (G protein), q polypeptide S homeolog): located in, ISS (part of retina; part of pineal body)
- fzd7.L (frizzled class receptor 7 L homeolog): located in, NAS PMID:10727861; IEA
- ctnnb1.L (catenin beta 1 L homeolog): located in, IDA PMID:15163629; IEA
- mlec.S (malectin S homeolog): located in, NAS PMID:18524852
- sdc4.S (syndecan 4 S homeolog): located in, NAS PMID:16604063; IEA
- gnat1.L (guanine nucleotide binding protein (G protein), alpha transducing activity polypeptide 1 L homeolog): located in, ISS (part of pinealocyte; part of pineal body); IEA
- cfl1.S (cofilin 1 (non-muscle) S homeolog): located in, IDA PMID:8603919; IEA
- fkbp1a.L (FKBP prolyl isomerase 1A L homeolog): located in, ISA PMID:11341768
- gnaq.L (guanine nucleotide binding protein (G protein), q polypeptide L homeolog): located in, ISS (part of retina; part of pineal body)
- insr.L (insulin receptor L homeolog): located in, IDA PMID:1648732; IEA
- cfl1.L (cofilin 1 (non-muscle) L homeolog): located in, IDA PMID:8603919; IEA
- epor.L (erythropoietin receptor L homeolog): located in, NAS PMID:16091591; IEA
- fzd7.S (frizzled class receptor 7 S homeolog): located in, NAS PMID:10446283; IEA
- ralbp1.S (ralA binding protein 1 S homeolog): located in, ISS (part of erythrocyte)
- ralb.L (v-ral simian leukemia viral oncogene homolog B L homeolog): located in, NAS PMID:10328920; IEA
- rtn2.L (reticulon 2 L homeolog): located in, NAS PMID:15765506
- gna11.S (guanine nucleotide binding protein (G protein), alpha 11 (Gq class) S homeolog): located in, ISS (part of retina; part of pineal body)
- sdc4.L (syndecan 4 L homeolog): located in, NAS PMID:16604063; IEA
- htr1a.L (5-hydroxytryptamine (serotonin) receptor 1A, G protein-coupled L homeolog): located in, NAS PMID:9221903; IEA
- atp1a1.L (ATPase Na+/K+ transporting subunit alpha 1 L homeolog): located in, IDA PMID:9733799; IEA
- gna11.L (guanine nucleotide binding protein (G protein), alpha 11 (Gq class) L homeolog): located in, ISS (part of retina; part of pineal body)
- gnat1.S (guanine nucleotide binding protein (G protein), alpha transducing activity polypeptide 1 S homeolog): located in, ISS (part of pinealocyte; part of pineal body); IEA
- vangl2.L (VANGL planar cell polarity protein 2 L homeolog): located in, NAS PMID:11780127; IEA
- ppp1cc.L (protein phosphatase 1, catalytic subunit, gamma isozyme L homeolog): located in, IDA PMID:17448463; IEA

Genes annotated directly: located in, IEA (3903):
slc25a17.S, cd82.S, vamp4.S, slc30a5.S, rims1.S, slc29a2.L, nras.L, stoml3.L, mgat3.S, XB5946328.L, lpar6.L, zdhhc7.L, adam12.S, cmklr1.S, reep2.L, hrh1.S, XB5845012.L, akap12.L, slco4c1.L, robo3.S, slc25a19.L, htr7l.S, lrfn1.2.L, trpv5.L, kcnab1.L,
slc39a13.L, cd74.S, tmem100.L, edar.L, slc25a51.S, adora2a.S, fut9.S, mlc1.L, spast.S, tmtopnb.S, XB982628.S, rnf19a.L, slc22a31.L, kcna1.S, itga6.L, lrrc3.L, lrp1.S, ptges.L, gpr26.S, slc66a1.L, bmpr2.L, tm6sf1.L, tsc2.L, fut3.L, lhfpl7.L,
lmtk2.L, asphd2.S, sstr4.L, slc26a2.L, atrnl1.S, slc25a25.S, tmem47.S, tmprss4.S, cdh3.L, slc7a2.S, grin2a.L, ror1.L, slc39a7.S, sema4g.L, slc33a1.L, il17rc.L, bace1.L, ghitm.S, eva1b.S, slc5a9.L, axin1.L, jkamp.L, paqr9.S, clptm1.S, gpr19.L,
asap2.L, baiap2.L, lhfpl1.L, kdrl.L, lysmd4.S, mpv17l.S, eva1c.S, cldn4.S, slc25a43.L, rgs9.L, ptpmt1.L, gabrb1.L, fam162b.L, slc25a45.L, cldn11.L, nipal2.L, opn1sw.L, trpc1.S, nlgn2.L, ddr2.L, ric1.S, htr1e.L, tmem196.S, fam241a.L, ltb.S,
tlcd3a.L, XB5918805.L, cmtm4.S, kcnj9.L, abhd13.L, abhd13.S, tmem170b.L, slco2a1.S, tmem196.L, sstr1.S, tbxa2r.S, dnaja1.L, p2ry8.L, b3galt2l.5.L, adam9.S, pcdh18.S, slc4a7.S, p2ry1.L, htr1e.S, slc22a4.L, fdft1.S, elovl7.L, kcnk10.S, lta.S, ghsr.L,
abcc5.L, ddr1.S, slco5a1.L, dock1.S, asap2.S, ndufaf2.L, ggt7.L, cybb.L, necap2.L, slc22a23.S, s1pr5.S, mgst2.S, ephb1.L, ankh.S, gal3st1.S, fgfrl1.S, tpcn2.L, rap2a.S, cdh1.S, or6s1.S, stx11.S, kcnf1.S, slc38a8.L, syt1.L, tmem248.L,
tmbim6.S, elfn2.L, smim19.L, ncs1.L, slc39a8.L, svep1.L, disp1.S, adgrl2.S, adora1.L, s1pr2.L, edar.S, ramp1.S, lhfpl6.S, lrrn3.L, b3galnt2.L, sstr4.S, slc8a3.S, tmem33.L, cacng5.L, hs6st3.L, paqr5.L, sv2a.L, abo.3.L, sft2d1.L, mfn2.L,
extl3.S, opn4b.L, sytl1.L, cat1.L, aadac.S, osbp.S, stard15.L, ugt8.S, slc29a1.L, slc49a3.L, acvr2a.L, stx12.L, slc8a3.L, atp2c1.S, lhfpl6.L, cd82.L, kdr.L, XB22169588.L, tmtopn2.L, pdgfa.L, syne3.L, XB22065091.S, tmem200c.L, gypc.S, slc25a21.L,
c2h11orf87.S, mmd.L, slamf8.S, lrba.L, kitlg.S, atf6b.L, tmem80.L, slc5a5.L, chst13.S, nlgn4x.L, plppr3.L, tmc2.L, ptch2.L, rhag.S, selenbp1.L, mpp7.S, gal3st4.2.L, hacd4.L, arl6ip5.S, gpr149.L, ephb4.L, acer3.L, adgrf1.L, XB5872520.L, atp1b2.S,
opn7b.S, f3.L, cd40lg.L, mgat2.L, best2.S, pcdh11x.S, lysmd4.L, tnfsf13b.L, s1pr1.L, scarb1.S, yme1l1.S, brf1.S, cacna2d3.S, rit1.L, cacna2d4.L, kcnd3.S, serp2.S, gpr143.S, slc25a32.L, mtch2.L, cldn4.L, pth1r.L, slc33a1.S, clrn3.L, mfsd2a.L,
clta.L, msmo1.L, tnfrsf19.L, sri.L, ryr1.L, gabrb3.L, ackr3.L, prkd3.L, ltap1.L, atp13a2.L, apmap.L, gpr17.L, chrnb1.L, itga2b.S, tmc6.L, vegfc.S, cntfr.L, mcu.S, syne1.L, tspan33.S, si.L, ano6.L, cldn17.3.L, gpr139.S, sgca.L,
ormdl1.S, palmd.S, ncstn.S, golm2.L, slc35a3.2.L, emp3.L, dad1.S, tmem115.L, tmem35b.L, mhc1-uca.L, stk24.L, atp4b.L, cyb561d2.L, b3galt6.L, pdcd1.L, slc35b3.S, ndufa13.L, itga2b.2.L, sdc3.S, gprc6a.L, rtp3d.S, ggt1.S, f3.S, tm2d2.S, npsr1.L,
cdh6.L, pcnx1.S, flt3lg.S, ext1.S, prkaca.S, tmprss2.S, tmem86b.S, slc4a8.S, slc26a4.3.S, c5ar1.L, plekhb1.L, abhd1, elfn1.L, mfsd12.L, colec12.L, slc35a3.2.S, pla2g4f.L, tmcc3.L, amigo3.L, wdr83os.L, prkaca.L, abca5.S, abca12.S, sppl2a.L, appbp2.L,
grpr.L, inppl1a.L, rgs6.L, frs3.L, glrb.L, ppm1l.S, scamp2.S, kcnh3.L, kcnmb4.S, pkd1.L, vegfc.L, cers3.S, sgta.S, zdhhc3.S, lrrn3.S, slc30a8.S, abcc6.L, XB5880541.S, kcnb1.S, cmtm5.L, ormdl2.S, htr7.L, fut7.L, slc22a6.S, gas6.L,
p2ry12.S, snn.S, stx5.L, ripk4.S, tnfrsf19.S, glra3.L, dcbld1.S, tmprss13.S, efnb2.L, cdon.L, pcdh19.S, emc3.L, ubxn6.S, XB5992703.S, slc6a4l.L, phtf2.S, otop2.S, tmprss3.L, slc3a1.L, slc6a8.S, elovl5.L, cd44.L, arl6ip1.S, atp11c.S, adipor1.S,
slc35f5.L, itga4.S, tmem123.L, extl3.L, perp.S, ptchd1.L, prkd1.S, kcna10.L, gcnt1.S, chrna7.L, rusf1.L, xkr4.L, epgn.L, ndufs3.L, or11l1.L, slc9a4.L, kcna6.L, marcks.S, celsr3.S, gpr180.L, b3galt2l.4.L, slc11a2.L, atp2a1.S, pxmp2.L, npy4r.S,
slc10a4.L, chrnb3.L, frmd3.L, trpm3.S, chst8.S, eva1b.L, tm9sf2.L, sgce.S, slc66a2.S, plscr1.L, kcnab3.S, anxa1.L, fxyd2.S, atp12a.L, abcb11.2.S, surf4.S, kcna2.S, gprc5cl2.S, tspan36.S, arfgef3.S, hrh1.L, chst11.L, kcnd1.S, parl.L, otop3.L,
sgcb.L, panx2.S, pcdh18.L, msr1.S, atp6v0a2.L, rab27b.S, or5f1l2.2.L, oprl1.S, golga5.L, cdh11.L, cog3.L, jtb.S, cdh2.S, slc22a15.2.S, pcdh8.S, adgra3.S, slc5a1.2.L, diras2.L, npy2r.L, eva1a.S, scarb2.L, slc4a7.L, slc9a9.L, slc35f6.L, vtcn1.L,
slc12a8.L, slc12a1.L, prnp.S, sstr3.L, vps26b.S, laptm4b.S, XB5876791.S, scamp5.2.S, itga9.L, rhbdd1.L, retreg2.S, mmp16.S, or1s1.L, atp11c.L, cxcr5.L, fat4.L, ackr4.L, slitrk1.L, antxr1.S, tmeff2.S, gabbr1.S, slc26a2.2.S, adcy8.S, pkd2l1.L, bace2.S,
uts2rl.S, ficd.L, slc25a47.L, slc12a4.L, unc13c.L, ryk.L, cdh5.L, efnb3.S, ugt3a2.L, XB5957062.L, tspan5.L, plekho1.L, tmprss2.L, snap25.S, tmeff1.S, arl6ip5.L, ephb3.L, cpn1.S, uqcrfs1.L, itpripl2.S, aplp2.S, abcd2.S, tmem229a.L, rtf2.L, gnaz.S,
mxra8.S, cdh12.L, ykt6.S, fzd9.S, mdga1.S, rhebl1.L, prom2.L, dlk2.L, mep1a.L, XB5844514.L, cnih1.S, rom1.L, slc1a4.L, ubac2.L, elovl2.L, emp2.S, gna13.S, tmem184b.L, slc18a2.L, prokr1.L, ripk4.L, cldn1.S, thbd.S, lepr.S, slco2b1.L,
slc24a4.L, kcnd3.L, efna4.L, abca3.S, acvr1b.S, cldn17.S, cadm1.S, nmur1.S, il5ra.S, rnf182.S, shisa4.S, slc25a29.S, erbb3.S, cmtm7.L, shisa2.S, elmo2.S, galr1.L, cers1.L, gna13.L, gramd1c.L, bdkrb2.S, tpra1.S, cldn6.2.S, or30a1f.L, pals2.S,
tm4sf5.L, epgn.S, rprm.S, slc24a5.S, slc46a2.L, ifitm10.S, agtr2.L, prrt1.L, rnf19b.S, mlnr.L, slc35g1.L, inpp5d.S, cnnm1.L, entpd2.L, jph4.S, adgrl1.L, adam12.L, gprc5a.S, slc6a4l.S, ror1.S, gpr151b.L, galr3.L, stoml2.L, eda.S, man1c1.S,
atp13a5l.2.L, tapt1.L, slc35d4.L, slc6a8l.L, spcs3.L, slc60a2.L, tmem178b.S, smim12.L, lrrc4.S, cdh20.L, stard10.S, uts2r.S, doc2b.L, retreg2.L, lrrc8d.L, cnp.S, efna1.S, tspan11.S, adrb2.L, ednrb2.S, epha4.S, nipal3.S, ntrk2.S, samd8.S, cacna2d2.S,
notch2.S, scarb2.S, zdhhc21.L, htr3b.L, cntnap2.L, frrs1.L, cxcr4.S, slc7a2.L, dsc3.L, hm13.L, gnai3.S, mcu.L, reep4.L, hcrtr2.L, tspan18.S, aqp8.S, entpd1.S, otop1.2.L, arv1.S, vepp1.L, slc5a11.L, rnf144a.S, XB5896658.S, snx33.S, alox5ap.L,
aqp9.L, slc35g2.S, aadacl4.S, tmem33.S, f2rl1.L, rph3a.S, nkain4.S, kcnk13.L, XB5899916.L, slc1a3.S, stum.L, p2ry2.S, slc25a37.L, adgra2.L, slc25a23.L, scnn1a.S, gcgr.L, tmem131.L, itga2.L, adipor2.S, uqcr10.S, cdh24.L, st14.S, atp6ap1l.L, cnr2.L,
adgrl4.S, spcs2.L, slc25a44.S, tlcd4.2.L, st7.S, csf3r.L, kcnk15.S, ebp.S, slc16a3.S, rheb.S, tlcd4.2.S, abcd3.S, lhfpl3.L, pcdhgc4.L, slc25a20.L, jph2.S, sema4b.L, kcnma1.L, glt8d2.S, tmem178a.S, slco2a1.L, stx6.S, fam162a.L, atp2a2.S, mras.L,
timm50.L, best2.L, lrp3.L, slitrk5.S, gcnt2.2.S, rpn2.L, fzd8.L, prkca.S, acvr1b.L, b3galt4.L, best4.L, epcam.S, tmem30b.L, s1pr3.L, tmem132a.L, rab38.S, golga5.S, slc26a6.2.L, slc23a2.S, stx8.S, bok.L, pigm.L, rhbg.S, clstn3.L, dapp1.L,
anxa1.S, slc30a6.S, lrfn2.L, slc35d1.L, mfn2.S, b3gnt4.L, p2ry4.L, ntrk1.L, sstr5.S, yipf6.L, aqp8.L, atp6ap1.2.L, slc6a15.L, prkcb.L, asphd2.L, scamp5.2.L, slc41a2.S, slc25a48.L, slc2a3.L, adgrg1.L, ccr7.S, cpe.S, gpr153.L, aplnr.L, hrh4.g1.L,
abcb8.L, cltc.L, slc2a7.L, tmem45a.L, gal3st1.L, slc20a2.L, gpr22.S, tspan31.L, spcs1.L, ryr3.L, tpcn1.L, notch1.L, ext2.S, tpte2.L, emp3.S, ednra.S, ap2m1.L, sytl3.L, p2rx5.L, btn2a2.S, chrne.L, slc7a4.S, ndufs4.S, dnaja2.L, cdh4.L,
calhm5.S, elfn2.S, ninj1.S, slc35f6.S, cltcl1.L, abcd1.S, adora2b.L, npffr1.S, pigq.S, b3gnt4.S, syndig1.S, pdzk1ip1.S, selenok.L, cldn18.S, cyb5r2.S, map3k13.S, napg.L, tmed7.S, gpr157.L, myo9a.S, cmklr1.L, emc7.L, cd53.L, rab27b.L, gpr35.S,
znrf1.S, kcnj8.L, tmed4.S, ptpru.S, tm7sf3.S, lamp5.S, slc9a1.S, slc25a12.L, sec11a.L, csf2rb.L, hm13.S, ndufs4.L, prph2.L, csf2rb.S, xkr5.L, blcap.S, ssr3.S, slc7a14.S, b3gnt2.L, pcdh10.L, gpr143.L, tspo.L, slitrk4.S, cyp2k4.S, il1r2.L,
cln3.L, tm7sf2.L, tspan7.S, chst9l.3.L, slc6a1l.S, axl.L, ch25h.L, fam174b.L, jkamp.S, cftr.S, htr1d.S, nrp2.L, cltcl1.S, tmem50b.L, atp11b.L, slc24a3.S, atp2a3.L, slc1a7.L, slc38a12.S, mpdu1.S, cacfd1.S, trhr.L, stmn2.L, yipf4.L, slc30a8.L,
stx19.S, dnaja1.S, mctp2.S, dlc1.S, tmco4.S, trpm8b.L, cldn5.L, opn6a.S, ppm1a.S, tmtopn2.S, yipf2.S, nectin2.L, fshr.L, slitrk3.L, rnft2.L, tmem87a.L, chrm3.L, stk16.L, ryk.S, atp11a.L, adcy8.L, ocln.L, gpr4l.L, gpr61.S, hla-dra.L,
stt3b.L, abhd1.S, pcsk7.L, bcap31.L, XB5965330.L, fat3.L, slc7a13.S, piezo2.L, lrp1.L, hs6st1.L, pofut4.S, kcnj21.S, slc39a1l.S, gcnt3.L, cdh4.S, shisal2a.S, fzd9.L, ptchd1.S, tgfbr1.S, tspan3.L, sft2d2.L, pcdh1.S, slc35a5.S, gcnt3.S, qrfpr.S,
pllp.L, cacng8.S, gpr153.S, c-answer.L, slc6a16.S, opn6a.L, XB5960368.L, atp10a.L, grik5.S, tmem170b.S, arhgef1.S, b3galt1.S, mc3r.L, xkr6.S, gria1.S, il13ra2.S, emc6.L, galr2.L, slc22a15.L, cyb561d2.S, npffr2.S, coq2.L, kcnn2.S, gabra6.S, slco2b1.S,
rpn2.S, rtn4.S, nipal4.S, slc28a3.L, cmtm8.S, lrrc8a.L, clstn2.S, plpp3.L, cog2.S, rabac1.L, map1lc3b.S, epha10.L, prrt2.L, clta.S, rras2.S, smim7.L, XB22065091.L, ptger3.S, syt3.L, kcnmb3.S, arfrp1.S, cldn6.S, cldn17.L, znrf1.L, grik2.S,
hcst.S, palm3.S, rab40c.S, cdh17.L, tmem267.L, lman2.L, slc7a2.2.L, avpr1a.S, lta.L, gpr135.L, rap2c.S, adcy7.L, teddm1.S, tmed4.L, fxyd6.L, kcnj14.S, hrh3.L, nrxn1.S, dhcr7.L, c1galt1c1.S, cysltr1.L, spry1.L, pcsk7.S, epcam.L, scn1a.S,
tacr1.L, ndfip2.S, ly75.L, fut1.S, efnb2.S, slc19a1.L, ptger4.L, ptk7.L, havcr1.L, ptger2.L, pdzd8.S, serp1.S, gosr2.L, pllp.S, tnfsf15.L, tenm2.L, mrc2.L, cox10.S, dll1.S, plekhb2.L, gdpd4.S, tmem14a.L, slc35e3.L, gpr37l1.S, npy5r.S,
cers6.L, slc25a4.S, pdzk1ip1.L, slc30a7.S, b3gat2.L, galr3.S, kcna6.S, rab24.L, yme1l1.L, ugt8.L, nucb2.L, tspan12.S, nrxn3.L, vti1b.S, slc16a6.L, slc39a8.S, cd3g.S, edem3.L, pth2r.S, lfng.L, dpy19l3.L, acvr2b.L, cacna2d1.S, mfsd14b.S, styk1.S,
galr1.S, slc25a37.S, itm2b.L, gpr143l.L, mospd3.L, aqp3.S, itfg1.S, tmc5.L, fzd3.L, aqp2.S, mgst1.L, tbc1d13.S, XB5740125.L, paqr4.L, slc31a1.S, slc30a10.S, nkain4.L, crhr1.2.S, pcdh8l.S, pde3b.L, pomt1.S, gpx8.L, fam171a2.L, stard15.S, rnf145.L,
ppm1b.L, XB5761350.L, ext2.L, nat14.S, slc25a15.2.L, kcna4.S, tlr6.L, ndrg4.L, gpr146.L, slc12a2.S, fut2.L, kcnk15.L, chodl.S, jph1.L, grin2b.S, smim12.S, cdh1.L, slc39a7.L, ttyh1.L, ebag9.S, lgr4.S, rab38.L, calhm3.L, ptger3.L, prom1.L,
slc9a8.S, serinc3.L, lman2.S, tmeff2.L, ttyh1.S, snap91.L, nlgn3.S, rnf182.L, fam151a.S, vamp4.L, kcnj12.S, lpar5.L, dad1.L, trpv2.L, gpat4.S, corin.L, kcnj10.S, cntnap5.S, il17ra.S, sema4c.L, glce.S, calhm2.L, tspan1.L, p2ry11.L, mgst3.S,
adora3.3.L, bet1.S, clcn7.L, trpm7.S, stxbp6.L, stx7.L, clcn3.S, slc8a2.L, susd2.L, slc26a4l.L, chrm5.S, htr6.L, slc25a36.S, diras3.S, kcnh5.S, entpd1.L, gper1.S, slc35f4.S, cdhr1.L, calcr.L, tlr2.S, rps6kc1.L, tmem54.L, strn3.S, igsf5.L,
npnt.S, palmd.L, slc35e2b.L, p2ry8.S, sbf2.L, qrfpr.L, slc25a17.L, gabra2.S, mras.S, cdhr4.L, ndfip2.L, gpm6a.L, dsel.S, grik5l.S, cd9.S, zng1a.L, atp6v0e2.S, grm2.S, malrd1.L, rap1a.L, robo4.L, pex6.S, flot1.L, slc29a1.S, slc25a45.S,
rnf128.L, pde6a.L, htr1f.L, sspo.L, tnmd.S, vangl2.S, slc9b2.S, trpv4.S, epha7.L, fam234a.L, cldn12.L, man1a2.L, slc35e1.S, tnfsf10.L, scarb1.L, fut5.S, vti1a.S, myadm.S, rdh20.L, syndig1.L, scarf1.L, agpat2.S, b3gnt5.L, kcnj22.L, mul1a.S,
has1.S, gnao1.L, f2rl2.L, MGC108429.L, cyp19a1.L, chrna1.S, cltc.S, lhfpl2.S, tbxa2r.L, XB5962511.L, LOC108705066, gpr52.L, mfsd6l.S, oprd1.L, shisa6.S, cacna1i.L, tmem87b.L, ap2a2.L, celsr1.S, scamp1.L, gapvd1.S, tmed2.S, grin2c.L, ier3ip1.L, kcnk2.L,
avpr1b.S, edem3.S, slc38a4.L, trhr3.S, slc19a2.S, cmklr2.L, mhc2-dba.L, gpr63.S, tmprss9.S, pde6b.L, gal3st4.5.L, npy4r.L, slc12a5.S, mhc1a.L, tm4sf4.L, slc19a3.L, pmp22.S, tmem41a.S, opn5.S, sec61b.L, xkr8.S, scnn1g.L, b3galt1.L, slc39a12.S, abcb6.L,
gpr4.L, syt4.L, fam171a1.L, scn2b.L, hs2st1.L, atp13al.S, kcnj2.S, slc38a3.S, pnpla6.L, tnfsf15.S, clic5.S, loxl4.L, gprc5a.L, cyb5b.S, ggt7.S, sc5d.L, tmem47.L, htr1f.S, slc39a13.S, slitrk5.L, slc16a6.S, gpr6.S, cmtm5.S, spred2.S, p2ry14.L,
ch25h.S, ghr.S, atp5mc2.L, stum.S, ptafr.S, fam171a2.S, tacr3.S, crhr2.S, snrnp200.L, disp1.L, spcs2.S, aqp5.S, phtf2.L, arhgap17.L, rnf144a.L, snca.L, spint2.L, blcap.L, fndc3c.L, ttyh2.S, eva1a.L, suco.S, stx6.L, gpr78.S, glp2r.L,
mst1r.L, atp1b2.L, cds2.L, pln.L, sytl5.L, p2rx4.L, dcbld2.S, slc25a29.L, stom.S, vps26c.L, p2ry10.L, gprc5cl1.L, atp2b1.S, dnm2.L, mfsd2a.S, amigo2.S, lrp5.L, agpat1.L, opn5.L, dhodh.L, tmem218.L, fat2.L, adra2a.L, aqp1.S, tbc1d20.S,
clic6.S, slc31a1.L, slc35a5.L, npy2r.S, tmem131l.L, sh3gl2.S, pcdh8.L, map3k12.S, eda.L, bambi.S, cmtm4.L, lifr.S, slc66a2.L, tmem82.L, npr2.L, icmt.S, slc13a5.L, rab37.L, hck.L, smim15.L, tmem266.L, ret.S, smim15.S, slc16a7.S, fa2h.L,
fzd5.S, kcng2.L, lbr.S, slc75a1.L, rab27a.S, slc37a3.L, rgs17.L, sqle.L, gosr1.S, slc6a9.L, kcna10.S, glrb.S, vangl1.L, tmem163.S, cdh19.S, ngfr.S, scamp5.S, entrep3.L, tmed1.L, dnm1.S, megf8.L, mpdu1.L, slc1a6.S, slc26a9.S, nat14.L,
gpr68.S, cyria.L, trabd2b.L, tspan13.S, slc68a1.L, cldn34.S, trpv1.S, syne2.2.S, reep5.L, stmn2.S, slc25a22.S, slc6a12.L, cfi.L, rnf130.S, slc35a1.L, prrt1.S, prkd1.L, reep5.S, agtr1.S, fzd3.S, tm9sf4.L, rap2a.L, rims1.L, prokr1.S, ano5.L,
rhbdf2.S, gpr173.S, atp2b3.S, ccr2.L, ucp2.L, rab15.L, cckar.L, plekha3.S, dchs1.S, cckbr.L, ace2.S, sdc2.S, tmed9.L, slc45a2.L, plcd3.L, nsg1.S, vps26a.L, mc5r.L, celsr2.L, gabrb2.L, pick1.S, itga5.S, slc25a3.S, p2ry6.L, b3gat2.S,
slc44a1.L, cd248.L, npbwr1.L, uts2rl.L, mamdc2.S, sybu.L, rhcg.L, aadac.L, ibtk.L, notch3.L, tmem267.S, gpr20.S, c1galt1c1.L, s1pr3.S, atp1a3.S, kcnn3.S, slc5a3.S, corin.S, ucp1.S, pdgfc.S, bmpr1a.L, mxra8.L, atp6v0c.S, vps35.S, tlr21.L,
slc22a16.L, bmpr1b.S, slc6a1.S, pkn2.L, gpr27.L, cmtm8.L, ltb4r2.S, vegfa.L, fbxl20.S, rnasek.S, entrep1.S, nipal1.L, lrrc8e.L, ubiad1.L, kremen2.S, gpr20.L, ficd.S, nmur2.S, gxylt1.L, manbal.S, slc13a5.S, mims1.L, trpm3.L, tspan18.L, calhm1.L,
epha4.L, slc7a7.L, cln8.S, tlcd5.L, atp6ap1.2.S, kcnj1.L, fktn.S, kcnj13.S, slc61a1.S, gpr174.S, slc34a3.L, yipf7.L, rhbdf1.S, cdh20.S, gpr63.L, ap2s1.L, rap1a.S, tmed1.S, mfsd11.L, fzd5.L, slc22a8.S, spry4.L, cnr1.S, hpca.L, emp1.S,
hvcn1.L, gpr4l.2.S, slc6a14.L, fut6.S, yipf4.S, gpr12.S, slc35b2.S, pcdh20.S, znrf2.S, otop1.S, pcnx4.L, ralb.S, rnf145.S, mtnr1al.L, XB5942349.S, gpr12.L, or56a1.L, kcnj10.L, ppp2r2b.L, gpr132.L, slc26a5.S, slc2a9l.S, slmap.S, fut4.S, man1a1.S,
zdhhc2.S, opnpl.L, ptafr.L, cyp17a1.L, gpr22.L, kcnab1.S, ptges.S, abcg2.L, slc6a13.L, arv1.L, vegfa.S, pdgfra.L, tvp23a.S, gpat4.L, bdkrb2.L, tmem86a.L, icmt.L, gpr12l.L, fam163b.L, stx3.L, hacd1.L, KIAA2013.L, tmcc1.L, slc30a7.L, clrn1.S,
pttg1ip.L, cers3.L, slc30a1.L, slc35f1.L, trpc1.L, mst1r.S, pgap6.S, trpm6.L, myadm.L, grik4.S, clptm1l.S, adra1a.L, bok.S, plp1.S, sytl4.S, begain.L, nt5e.L, tesc.L, cdhr5.S, cyb5r3.S, syt11.S, dpy19l4.S, slc35d3.S, bet1.L, rho.S,
cldn10.L, htr1a.S, kcnj8.S, slc35c1.L, mpp1.L, xylt1.L, napb.S, slitrk3.S, cd247.L, lpar6.S, sdc3.L, chic2.S, lpar2.L, tmem63a.S, smo.S, oprm1.L, sorl1.L, slc39a10.L, tram1.S, cltb.S, exoc3.L, mgst3.L, ssr2.S, fzd10.L, chrm5.L,
clstn3.S, cacng1.L, tmub2.L, opn1lw.L, sema4g.S, cdh5.S, pkn3.S, jag2.L, dctn2.L, susd1.L, mhc2-dab.L, tmem114.S, lpar2.S, slc30a3.L, slc9a6.L, adra2c.L, slc13a3.L, marveld1.L, slc2a10.S, adcy6.S, s1pr2.S, mtcl2.L, chrnd.L, gpr19.S, hip1.L,
tmem87a.S, cfi.S, fndc3b.S, sec61a1.S, ano1.S, slco1b3.S, lmbrd2.S, amigo2.L, slc25a53.L, ephb4.S, rho.L, scamp2.L, rap2b.L, aqp11.L, tmem184a.S, mcam.L, gpr37.S, XB5734924.L, egfr.L, pkd2.L, kcnk1.L, mhc2-dma.S, tmem45b.S, epb41l4a.S, tm9sf1.L,
slc12a3l.S, pi4k2b.S, il1r1.S, unc93a.2.L, slc7a9.L, tmem161a.L, tor4a.L, dgke.L, c2h11orf87.L, emp1.L, adgra2.S, tmtc1.S, fam174a.L, mtmr4.S, prlr.L, prlhr.L, stx2.L, clmn.L, lrrc4.L, pttg1ip.S, htr2c.L, xv2r1.L, fshr.S, lfng.S, cdh18.S,
or52l1.L, sc5d.S, robo1.S, itga6.S, tspan36.L, slc26a9.L, lhcgr.S, slc35f4.L, lamp1.S, phb2.L, anxa1.2.L, slc39a14.S, vamp8.S, atp5mc2.S, lrp10.L, cdh26.L, doc2a.L, tmem263.S, tp53i11.L, sqle.S, mbtps2.L, frem2.S, pigu.L, ninj1.L, fibcd1.L,
mfsd14b.L, pigc.S, mpz.S, eda2r.L, cd44.S, rtp3.L, slc28a1.L, cldn5.S, cmtm6.L, mc4r.S, drd1c.S, kcna3.L, clcn2.S, clec14a.S, adam13.L, slc25a4.L, slc5a12.L, vcl.S, atp6v0c.L, sstr1.L, b3gnt9.L, stx18.L, nipa2.S, slc35a2.L, sgcg.S,
calhm6.L, arl6ip1.L, pkn2.S, cox18.L, sstr2.S, tmed6.S, notch2.L, slc39a4.S, p2ry13.L, slc2a9.L, grm5.S, kcnj2.L, fa2h.S, ifitm3.L, tmc7.S, efnb1.L, atp2b4.S, pcdh12.L, lgr4.L, palm3.L, lrrc3b.S, atp8b3.L, jup.L, stx19.L, jag2.S,
slc6a6.S, pofut4.L, arfgef2.L, rhbdd2.S, slc8b1.S, tmcc3.S, tmem209.S, ggt1.L, tmprss2.2.L, fut1.L, aph1a.L, il5ra.L, cd40.L, slc6a19.L, slc25a30.S, rab10l.L, rtn2.S, fat3.S, slc7a7.S, cox10.L, slc16a3.L, slc18a3.S, dnajc22.S, kcnmb1.S, gpr75.S,
acer2.L, gas6.S, efna1.L, slc2a4.L, tmem144.L, tmem263.L, atp2a3.S, adrb2.S, popdc3.S, mpp2.S, stx11.L, gpr151.L, aqp3.L, mfsd14bl.S, ei24.L, pln.S, npnt.L, slc22a2.L, rps8.S, gpr50.S, asic1.S, cmklr2.S, ncln.S, areg.L, ano5.S,
dock2.L, kcnj15.L, ramp1.L, KIAA2013.S, pcnx1.L, xcr1.L, clcn6.L, lman1.L, slc2a11.L, arhgef11.L, acvr2a.S, gal3st4.5.S, alox5ap.S, rtp3b.L, gpr45.S, rab32.S, slc39a14.L, s1pr5.L, necap1.S, flt4.L, bmpr1b.L, mgat2l.L, ppm1b.S, boc.S, ptch1.L,
ldlr.S, adam28.S, abo.2.L, slc12a9.L, tmem198l.S, abcd1.L, syp.S, marco.S, lrp12.L, slc7a5.S, adra2b.S, ddost.S, p2rx5.S, nradd.L, podxl2.S, adra1b.S, slc35e4.S, tmem254l.S, itm2a.L, slc5a12.S, spast.L, man1b1.L, b3gnt2.S, slc39a5.L, tspan8.L,
lpar4.L, fut2.S, f2rl3.L, tap1.L, slc39a9.L, rps6kc1.S, slc1a2.L, slc47a1.L, trpc5.S, cldn15.2.L, glra2.L, popdc2.L, scnn1a.L, cd151.L, p2rx7.L, sgcg.L, cyp27c1.L, ptch1.S, tmem38a.L, slc39a2.L, pcdhac2.L, il2rg.L, gdpd4.L, tram1.L, rpn1.S,
smo.L, mtmr3.L, kcnh5.L, pcdhac2.S, slc24a5.L, gdi2.L, chst11.S, gosr2.S, stxbp1.L, nipa1.L, kcnj14.L, spred1.L, cmtm3.L, kcnc1.S, ffar2.L, kcne3.S, irag1.L, chn2.L, kdelr1.S, cnksr2.L, erbb4.L, spg7.L, abca1.S, tmem41b.S, nkain1.L,
dsg2.L, crhr1.2.L, tmbim4.L, mhc2-daa.L, XB5813854.L, tmem278.S, mal2.S, grik5l.L, tm4sf20.S, adcyap1r1.S, kcnmb1.L, hcrtr2.S, adipor2.L, trpc5.L, sptbn2.L, tmprss2.3.L, gpr158.L, slc24a4.S, b3gat3.L, gpr141.L, cd53.S, doc2a.S, slc6a5.S, grin1.S, vamp2.S,
sptbn4.L, fgfrl1.L, tnf.L, sft2d2.S, vipr1.L, clrn1.L, tmtc2.L, cldn11.S, slco5a1.S, tnfsf10l.L, itgbl1.S, loxl2.L, mymk.S, slc26a4.S, slco4a1.L, nbea.S, atp1b3.S, rhbdd3.L, cln8.L, epha3.S, rnf19b.L, syngr1.L, mc1r.S, ddr2l.S, slc25a5.S

GO term: membrane
A lipid bilayer along with all the proteins and protein complexes embedded in it and attached to it.
Identifier: GO:0016020
Parent terms: is a cellular anatomical structure
Child terms with annotated genes: plasma membrane (2713); clathrin-coated pit (52); outer membrane (133); extrinsic component of membrane (39); organelle membrane (2556); phagophore assembly site membrane (14); nuclear outer membrane-endoplasmic reticulum membrane network (837); coated membrane (65); side of membrane (36); plasma membrane region (478); membrane protein complex (527); membrane microdomain (70)
